Organism: Homo sapiens
Source: Gene Ontology annotations
Aspect: biological process
Evidence codes: IDA direct assay; IEA electronic annotation; IGI genetic interaction

Genes annotated directly (2):
- PRKN (parkin RBR E3 ubiquitin protein ligase): involved in, IGI with RNF31, RBCK1 (has input IKBKG) PMID:23453807; IEA
- XIAP (X-linked inhibitor of apoptosis): involved in, IDA (has input RIPK1; has input RIPK2; has input RIPK3; has input UniProtKB:P57078) PMID:21931591; IDA PMID:22607974

GO term: positive regulation of protein linear polyubiquitination
Any process that activates or increases the frequency, rate or extent of protein linear polyubiquitination.
Identifier: GO:1902530
Synonyms: up regulation of protein linear polyubiquitination; up-regulation of protein linear polyubiquitination; upregulation of protein linear polyubiquitination
Parent terms: is a regulation of protein linear polyubiquitination; is a positive regulation of protein polyubiquitination
Regulates: positively regulates protein linear polyubiquitination
